GO term: regulation of cell proliferation involved in kidney morphogenesis
Species: Homo sapiens
Database: Gene Ontology annotations
Description: Any process that modulates the frequency, rate or extent of cell proliferation that contributes to the shaping of the kidney.
Identifier: GO:0061006
Parent terms: is a regulation of cell population proliferation; part of kidney morphogenesis
Aspect: biological process
Evidence codes: ISS sequence or structural similarity

Genes annotated directly (1):
- PPP3CA (protein phosphatase 3 catalytic subunit alpha): involved in, ISS
